Organism: Escherichia coli K-12
Source: Gene Ontology annotations
Aspect: cellular component
Evidence codes: IEA electronic annotation; IMP mutant phenotype

Genes annotated directly (1):
- ffh: part of, IMP PMID:1331806; IMP PMID:1701272; IEA

GO term: signal recognition particle
A complex of protein and RNA which facilitates translocation of proteins across membranes.
Identifier: GO:0048500
Parent terms: is a ribonucleoprotein complex; part of cytoplasm
